Organism: Homo sapiens
Source: Harmonizome dataset GO Biological Process Annotations 2015
Set type: biological process

Genes (5):
GBX2, GDNF, PHOX2B, PLXNA4, PRLH

Gene set: autonomic nervous system development
The process whose specific outcome is the progression of the autonomic nervous system over time, from its formation to the mature structure. The autonomic nervous system is composed of neurons that are not under conscious control, and is comprised of two antagonistic components, the sympathetic and parasympathetic nervous systems. The autonomic nervous system regulates key functions including the activity of the cardiac (heart) muscle, smooth muscles (e.g. of the gut), and glands. (Gene Ontology, GO_0048483)
Link: http://amigo.geneontology.org/amigo/term/GO:0048483
